Mlxip (MLX interacting protein)
Mus musculus, DoRothEA, low-confidence levels D and E

Confidence scale: A (highest, curated) to E (lowest, predicted from motifs or co-expression)

Confidence E, positive mode of regulation (727):
4930578I06Rik, 4931414P19Rik, 5031439G07Rik, 6430548M08Rik, Aatf, Abl1, Abr, Acap3, Accs, Acot7, Acrbp, Actn1, Acvr1b, Acy1, Adam11, Adap1, Adap2, Adcy10, Adgre5, Adgrg7, Adgrl1, Agap1, Ago2, Agpat3, Agtrap,
Akap1, Akap13, Akap8, Akt1, Akt2, Aldh2, Aldh4a1, Allc, Alox15, Amotl2, Ampd2, Anapc4, Angel1, Ankle2, Ankrd11, Ankrd24, Ankrd52, Anks1, Aox1, Ap3d1, Aqp1, Aqp3, Aqp6, Arhgap17, Arhgap26,
Arhgap45, Arhgef11, Arhgef17, Arih2, Ark2c, Asah1, Asap3, Asb1, Aspscr1, Asxl1, Atn1, Atp11a, Atp2a2, Atp5f1c, Atp5po, Atp6v1a, Atp6v1b2, Atp8b2, Atp9a, Atxn1, Atxn2l, Avpr2, Axin1, Bahcc1, Bahd1,
Baz2a, BC034090, Bcar1, Bcl2l10, Bcl6, Bcr, Blcap, Bltp2, Blvrb, Bmp1, Bmp6, Bora, Brd4, Brms1, Btnl9, C1qb, C1qbp, C2cd2, C2cd2l, Cacna1b, Cacna1h, Camsap3, Camta2, Carhsp1, Carm1,
Cars2, Cbx2, Cbx6, Cc2d1a, Ccdc169, Ccdc185, Ccdc57, Ccdc71l, Ccdc85c, Ccdc9, Cck, Cd99l2, Cdc23, Cdh15, Cdk5r1, Cdk6, Cdk9, Cdkal1, Cdv3, Ceacam19, Cecr2, Cep170b, Cerk, Cfap43, Cflar,
Cftr, Cgref1, Chct1, Chd7, Chdh, Chmp5, Chmp7, Chrna2, Chrna7, Chrne, Chst9, Cic, Cidec, Cisd1, Cks1b, Clhc1, Clip3, Cln6, Clptm1l, Cnpy1, Cntnap1, Cobll1, Colgalt1, Commd1, Commd1b,
Coq3, Coq8a, Coro1c, Coxfa4l2, Cracr2a, Creb5, Crmp1, Crtc1, Crtc2, Crtc3, Crybb1, Csf2ra, Csnk1d, Cst7, Ctdsp2, Ctif, Cul4a, Cyb5d1, Cybc1, Cyrib, Dab2ip, Dbn1, Dchs1, Dctn3, Ddx23,
Ddx3y, Ddx42, Dedd, Defb29, Dennd1a, Dennd4b, Dennd5a, Dgkb, Dgkd, Dipk2b, Dlg5, Dlgap4, Dmkn, Dmrt2, Dmtn, Dnaaf10, Dnah17, Dnah3, Doc2b, Dot1l, Dph1, Dpm2, Dtna, Dvl3, Dyrk1b,
E2f3, E2f7, Ece1, Ecpas, Edc4, Ehbp1l1, Ehmt1, Eif3e, Elk1, Ell, Elp4, Emc3, Emilin1, Eml2, Ep400, Epb42, Erf, Erg, Eri1, Espn, Etfrf1, Etv6, Exoc3, Exosc3, Extl3,
Fabp3, Fam120b, Fam162a, Fam168b, Fam219a, Fam53c, Faxc, Fbxo31, Fhip2b, Fhod3, Fkbp11, Fkrp, Flii, Flot1, Flot2, Fnbp1, Foxk1, Foxn1, Frmd8, Fsip2, Fundc1, Furin, Gabrb3, Gak, Gal3st1,
Galnt15, Gatad2a, Gcn1, Gcnt2, Gja3, Glis2, Gmeb2, Gmppa, Gna12, Gnb3, Golga3, Gpat4, Gpi1, Gpr101, Gpr107, Gramd1a, Grb10, Grina, Grk4, Grm7, Gse1, Gtf2ird1, Gtf3a, Gtpbp1, H2-Q5,
H2-T13, H6pd, Hamp, Hamp2, Has2, Hcn1, Hdac4, Hdac6, Hdac7, Herc2, Hes2, Hgs, Hic1, Hkdc1, Hmgcl, Hmgxb3, Hnrnpa1, Homer3, Hpcal1, Hpd, Hps5, Hpse, Hspg2, Icam5, Iffo2,
Ifrd2, Igf1r, Il12rb1, Il13, Il18bp, Il4ra, Il6ra, Ilf3, Inpp5b, Inppl1, Ints3, Iqsec1, Irag2, Irf2bpl, Isoc2a, Isoc2b, Itfg1, Itgb2, Izumo2, Jak3, Kank1, Kcnip4, Kcnj12, Kctd1, Kctd15,
Kdm2a, Kdm5c, Khnyn, Khsrp, Kif26a, Kif7, Kirrel1, Klf11, Klhl36, Kmt2b, Kmt2d, Kprp, Kri1, Lcn4, Ldb3, Leprotl1, Lgi4, Lnx1, Lpar5, Lpin1, Lrg1, Lrp10, Lrrc23, Lrrc47, Lrrc56,
Lrrk2, Lsm11, Ltbr, LTO1, Ly6h, Ly9, Lypd1, Lzts2, Macf1, Macroh2a1, Mad1l1, Mafg, Maml1, Man2a2, Map2k7, Map3k14, Map3k3, Map7d2, Map9, Mapkapk3, Mapre3, Mars2, Mast2, Mcm3ap, Mdh1,
Mecp2, Med12, Med15, Med22, Met, Mettl22, Mettl25b, Mfhas1, Mgrn1, Mia2, Mical2, Micu1, Mief2, Mier2, Mknk1, Mllt1, Mllt6, Mmel1, Mnt, Mpc1, Mphosph8, Mprip, Mreg, Mrpl58, Mrps28,
Mrtfa, Mtx2, Mvb12b, Mymk, Myo9b, Myom3, Myrf, Naa38, Nacc2, Nadk, Nbeal2, Nckap5l, Ncln, Ncor2, Nde1, Ndufaf7, Ndufs4, Nfatc4, Nfe2l3, Nfix, Nlgn2, Nmt2, Nod1, Nom1, Nop14,
Nopchap1, Nphp4, Nr1i2, Nr2f2, Nr5a1, Nup188, Obp2a, Obp2b, Oc90, Odc1, Or5au1, Or5t17, Or5t5, Or5t9, Osbpl5, Osr2, Ostf1, Otud5, P3h2, P4htm, Pacsin1, Padi4, Parva, Pcsk7, Pcx,
Pdcd11, Pdzrn3, Pecam1, Peli3, Per1, Pex26, Pex5, Pex5l, Pex7, Pgbd1, Pgm2, Phc2, Phf12, Phf21a, Phlpp2, Pi4ka, Pitpnm2, Pitrm1, Pkd1, Plb1, Plekha5, Plekhm2, Plekho1, Plet1, Plin3,
Plppr2, Pofut2, Pole4, Polh, Polr3k, Ppil2, Ppp1r12b, Ppp1r12c, Ppp1r18, Ppp1r1b, Ppp2r2c, Ppp2r3d, Pprc1, Ppy, Pqbp1, Prdm11, Prelid3a, Prickle3, Prkab1, Prrc2a, Prrc2b, Prxl2c, Psmb2, Psmd10, Ptpn23,
Pwp2, Pxn, Qser1, Qsox2, Rab11a, Rab11fip3, Rab11fip5, Rab27a, Rad9a, Radil, Rai1, Ralgds, Rap1gap2, Rapgef1, Rbfox1, Rbm38, Rbpms, Rbx1, Rere, Retreg1, Rev3l, Rgs3, Rhbdf1, Rin3, Ripk1,
Rita1, Rnf207, Rnf212, Rnf216, Rnf223, Rnf4, Rpl34, Rsph1, Rtn4, Rufy2, Rusc2, Sack1f, Sacs, Samd4b, Sarm1, Saxo1, Sbf1, Sbno2, Sc5d, Scmh1, Sdc3, Sec13, Sec14l1, Sec16a, Sec24d,
Sel1l2, Selenon, Sema3b, Sema3d, Sema4b, Sema4c, Sema5b, Senp1, Senp7, Serpina1f, Serpinb1a, Serpinb1b, Serpinb1c, Serpine2, Serpini1, Setd1b, Sf1, Sgsh, Sh3bp5, Sh3pxd2b, Shc1, Siae, Sik3, Slc12a4, Slc24a4,
Slc25a22, Slc25a37, Slc26a11, Slc30a6, Slc39a1, Slc41a1, Slc48a1, Slc49a3, Slc6a16, Slc6a9, Slc7a8, Slc8b1, Slc9a8, Slco5a1, Slfn14, Smarcc1, Smg5, Smtn, Snai1, Snai3, Snrnp25, Sod2, Sohlh2, Son, Sorbs3,
Sos1, Spag11b, Spats2l, Sptbn4, Srcap, Sri, Srxn1, Ssh1, Sstr5, St6galnac6, Stat5a, Stat5b, Stk26, Stk31, Stn1, Stoml3, Stt3a, Sub1, Sugp1, Sulf2, Sult4a1, Supt5, Surf6, Sybu, Syncrip,
Synj2, Tacc2, Tacr2, Taf4b, Tango2, Tax1bp3, Tbc1d13, Tbc1d16, Tbc1d2b, Tbcb, Tbcel, Tbl1x, Tead2, Tead3, Tef, Tektip1, Tep1, Tex101, Tfe3, Tfeb, Tgm2, Thoc5, Tjp1, Tktl1, Tle2,
Tle3, Tln1, Tmco4, Tmed8, Tmem150a, Tmem204, Tmem222, Tmem254, Tmem91, Tmprss3, Tnfrsf8, Tnfsf14, Tnfsf18, Tnip1, Tnpo2, Tnrc18, Tns2, Top3a, Tpbgl, Traf7, Trim39, Trim44, Trio, Trmt61a, Trmu,
Trp73, Trpm2, Trrap, Tsc22d1, Tshz3, Tsr1, Ttf2, Tuba8, Tvp23b, Tyrp1, Ube2e3, Ube2g2, Ubr4, Ubr5, Ucp3, Ugt8a, Ulk1, Upf1, Uri1, Usp22, Usp32, Usp36, Usp49, Uvrag, Vps16,
Vwa1, Wbp1l, Wbp2, Wdr90, Wfdc1, Wfdc8, Wiz, Xpo6, Zbed4, Zbtb47, Zbtb7a, Zc3h18, Zcchc14, Zcchc24, Zfp106, Zfp146, Zfp185, Zfp236, Zfp239, Zfp296, Zfp593, Zfp598, Zfp853, Zfyve27, Zik1,
Zmynd11, Znfx1
